GO term: protein-glutamic acid ligase activity, elongating
Species: Homo sapiens
Database: Gene Ontology annotations
Description: Catalytic reaction :(L-glutamyl)n-L-gamma-glutamyl-L-glutamyl-[protein] + ATP + L-glutamate = (L-glutamyl)n+1-L-gamma-glutamyl-L-glutamyl-[protein] + ADP + H+ + phosphate.
Identifier: GO:0106438
Parent terms: is a protein-glutamic acid ligase activity
Aspect: molecular function
Evidence codes: EXP inferred from experiment; IEA electronic annotation; ISS sequence or structural similarity

Genes annotated directly (1):
- TTLL7 (tubulin tyrosine ligase like 7): enables, EXP PMID:16901895; EXP PMID:25959773; IEA

Genes annotated directly: enables, ISS; IEA (6):
- TTLL1 (TTL family tubulin polyglutamylase complex subunit L1)
- TTLL11 (tubulin tyrosine ligase like 11)
- TTLL13 (tubulin tyrosine ligase like 13)
- TTLL5 (tubulin tyrosine ligase like 5)
- TTLL6 (tubulin tyrosine ligase like 6)
- TTLL9 (tubulin tyrosine ligase like 9)
